DRAP1 (DR1 associated protein 1)
Homo sapiens, ChEA3 tissue library, circulatory

Content: genes co-expressed with the factor in samples of this tissue

Co-expressed genes (300):
PMM1, VPS25, EMP3, MLF2, COTL1, PLEKHN1, TLCD1, COPS7A, MANBAL, PSMD8, CHLSN, TRNP1, STUB1, TMEM191A, RPS6KA4, CYBA, RAB34, TNFRSF12A, SYDE1, METRN, NT5C, RIN1, SRM, PYCR3, CBR1,
ALG3, B3GAT3, SWI5, SMOX, JOSD2, ABHD12, PCBP4, ACOT7, MDH2, PPDPF, TGFBR3L, SLC52A2, NTMT1, PORCN, HMBS, GMPPA, CCNQ, CTD-2616J11.11, FTSJ1, SPRYD3, TPD52L2, SLC25A1, PIK3R2, NCDN, POLR3H,
SH2D5, SIGMAR1, TSEN34, ALKBH6, AGPAT2, C1orf122, NENF, NCLN, GPR39, UBE2Z, NME2, MRPL12, SDHAF1, CLCF1, PUSL1, ASL, LDOC1, EMD, ZNF668, DCTN3, MFSD12, RP11-81A22.5, MIF, TBC1D10A, ERCC1,
YIF1B, LMF2, MAP2K3, FDX2, SSH3, PRDX5, LRRC42, PTGES2, ENTPD6, ZSCAN12P1, SLC39A3, MEA1, PKM, PLEK2, SCYL1, SERINC2, ALDOA, SLC35B2, VAX2, FJX1, ZNF239, AKT1S1, ATG101, SRXN1, AMPD2,
DOHH, TBCB, COPRS, FAM174C, MYG1, CDKN2A, LRFN4, UPK2, NAB2, PRKCD, GFUS, TRAPPC1, NCKIPSD, TBC1D2, PAM16, SLC25A22, EPS8L2, RAB3A, STEAP3, CAPNS1, POFUT1, FXYD5, NRSN2, C1orf53, ZMYND19,
ABHD14B, MAGEE1, ASCC2, CBX8, LSM4, AK8, DYNLRB1, AURKAIP1, B4GALT2, OTUD5, AAMP, GDI1, SURF1, STYXL1, YBEY, TUBB2A, S100A11, EOLA2, SLC35H1, ABCB8, TOMM34, PMPCA, FAAP20, MEAK7, MRPL4,
SACK1H, TRADD, SEPTIN9, FAM86C1P, SNX8, LRRC23, CCDC74B, ATIC, TAFA3, ENTR1, CENPT, SLC61A1, APEH, CAMK2N2, CCDC124, SACK1G, RNF25, ERI3, RTL8C, RPS6KB2, BBLN, PERM1, TMEM222, ATP6V0D1, PFN1,
IDH3G, ZDHHC12, COX8A, SLC2A4RG, SNAPC2, UROS, RNF126, FERMT1, SDF4, SEC14L2, ISOC2, ELOF1, APLP1, FXR2, GSS, ZFPL1, PIN1, TMED9, FAM86EP, DDT, AGAP2, TADA3, POLD2, THAP4, EIF6,
ATP5F1D, C8orf33, FOXD1, HRAS, DCAF4, TATDN2, RNF187, MAP7D1, GPAA1, ECE2, YIF1A, PINK1, PPIF, DVL1, FKBP8, SLC25A39, PRR7, DPM2, C11orf24, TSPAN17, CNIH2, TRIM11, CLDND2, CDK5, C11orf68,
TMUB1, PRMT5, PRR13, HSPBP1, RPS19BP1, CCDC184, NME4, ABHD16B, FLYWCH2, HDAC3, ERCC2, PDZD11, SDC4, HGH1, GPR156, MMP24OS, ITPA, ARFGAP1, ANXA11, POLR2E, PDAP1, MECR, POMGNT1, KLF16, KCTD17,
HARS1, CAPZB, TFE3, CUTA, TSR3, SPEF1, MBLAC1, MRPL28, RBM42, CCDC22, ACY1, DDX41, METTL1, GCAT, UCK1, ATP6V1E1, PIP4K2C, KTI12, ELK1, LRRC73, CDK16, CENPB, PTPA, IL37, CCDC74A,
MMP17, CLEC11A, NSMF, SCAMP3, PPME1, APOM, PLIN3, ASPHD1, MPV17L2, LRRC8E, ASB1, LRWD1, ITM2C, PRAF2, ALG1, HABP4, TMEM191B, TUBG1, NDUFAF8, POLR2J, DTD1, WDR46, AIFM2, SLC35C1, OSCP1
